# cytoplasmic stress granule assembly

Organism: Drosophila melanogaster
Source: Gene Ontology annotations
Aspect: biological process
Evidence codes: IBA biological aspect of ancestor; IDA direct assay; IMP mutant phenotype

The aggregation, arrangement and bonding together of proteins and RNA molecules to form a cytoplasmic stress granule.

Genes annotated directly (10):
- me31B (maternal expression at 31B): involved in, IBA
- Dhc64C (Dynein heavy chain 64C): involved in, IMP PMID:19825938
- rin (rasputin): involved in, IMP PMID:28746877; IBA
- Sec16 (Secretory 16): involved in, IMP PMID:28746877
- Atx2 (Ataxin-2): involved in, IBA
- Sin1 (SAPK-interacting protein 1): involved in, IMP PMID:26054799
- Rbfox1 (RNA-binding Fox protein 1): involved in, IDA PMID:29358748
- rictor (rapamycin-insensitive companion of Tor): involved in, IMP PMID:26054799
- heca (headcase): involved in, IMP PMID:40153502
- tral (trailer hitch): involved in, IBA

Identifier: GO:0034063
Parent terms: is a membraneless organelle assembly
